Partington syndrome
Xenopus laevis, Alliance of Genome Resources disease annotations

A syndrome characterized by intellectual disability, focal dystonia of the hands and dysarthria.

Identifier: DOID:14744
Synonyms: mental retardation-dystonic movements-ataxia-seizures syndrome; MRX36; MRXS1; Partington X-linked mental retardation syndrome; PRTS; Russell-Silver-Like Syndrome with Skin Pigmentation
Parent terms: is a syndromic X-linked intellectual disability; is a X-linked recessive disease; is a pigmentation disease; is a visual epilepsy; is a Ataxia
Evidence codes: IEA electronic annotation

Associated genes (2):
- arx.L (aristaless related homeobox L homeolog): implicated via orthology, IEA based on ARX (Hsa)
- arx.S (aristaless related homeobox S homeolog): implicated via orthology, IEA based on ARX (Hsa)
